Human platelet antigens (HPA)
Homo sapiens, HGNC gene groups

References: PMID:24685245.

Identifier: HGNC group 3685

Members (6):
- GP1BA (glycoprotein Ib platelet subunit alpha)
- ITGA2 (integrin subunit alpha 2)
- GP1BB (glycoprotein Ib platelet subunit beta)
- ITGB3 (integrin subunit beta 3)
- CD109 (CD109 molecule)
- ITGA2B (integrin subunit alpha 2b)
